GO term: deoxyribonuclease (pyrimidine dimer) activity
Species: Xenopus laevis
Database: Gene Ontology annotations
Description: Catalysis of the endonucleolytic cleavage near pyrimidine dimers to products with 5'-phosphate.
Identifier: GO:0033892
Parent terms: is a DNA endonuclease activity; is a hydrolase activity, acting on ester bonds
Aspect: molecular function
Evidence codes: ISS sequence or structural similarity

Genes annotated directly (1):
- dna2.S (DNA replication helicase/nuclease 2 S homeolog): enables, ISS
